Organism: Rattus norvegicus
Source: Rat Genome Database disease ontology annotations
Evidence codes: ISO sequence orthology

Genes annotated directly (2):
- Rybp (RING1 and YY1 binding protein): ISO from ClinVar PMID:25741868
- Map2k2 (mitogen activated protein kinase kinase 2): ISO from ClinVar PMID:17366577

Disease: Madelung Deformity
Identifier: DOID:9002444
Parent terms: is a osteochondrodysplasia; is a Growth Disorders
